GO term: phosphogluconate dehydrogenase (decarboxylating) activity
Species: Xenopus laevis
Database: Gene Ontology annotations
Description: Catalysis of the reaction: 6-phospho-D-gluconate + NADP+ = D-ribulose 5-phosphate + CO2 + NADPH + H+.
Identifier: GO:0004616
Parent terms: is a oxidoreductase activity, acting on the CH-OH group of donors, NAD or NADP as acceptor
Aspect: molecular function
Evidence codes: IEA electronic annotation

Genes annotated directly (1):
- pgd.L (phosphogluconate dehydrogenase L homeolog): enables, IEA
